SALL4 18804426 ChIP-ChIP MESCs Mouse
Mus musculus, Enrichr library ChEA 2022

Study: PMID:18804426
Set type: target genes near binding peaks of a transcription factor in ChIP experiments
Resource: https://maayanlab.cloud/chea3/

Genes (761):
A2m, Abhd5, Abt1, Acbd3, Acot7, Acp6, Acvr2a, Acyp1, Adh7, Adipor2, Adrb3, Adrm1, Aebp2, Agtrap, Ahctf1, Akap12, Amotl2, Angpt1, Ank2, Ank3, Ankrd10, Ankrd6, Anln, Anp32a, Anxa11,
Ap3s1, Arhgef18, Arhgef4, Arid3a, Arid5b, Armcx1, Arnt, Arpp21, Arsa, Asns, Aspscr1, Astn1, Asxl1, Atcay, Atp10d, Atp13a2, Atp2a2, Atpaf2, Atxn2, Atxn2l, Axin2, B3gnt7, B4galt5, Bach2, Basp1,
Baz2b, Bcar1, Bcar3, Bcat1, Bcat2, Bdnf, Birc3, Bmf, Bmp2k, Bmp4, Bmper, Bnip3l, Brca1, Brd1, Brd4, Brwd1, Btbd3, Btn2a2, C1galt1, Cacna2d1, Cacnb2, Cacnb4, Calca, Calu, Camk2b,
Casp3, Casq2, Cbfb, Cbln1, Cbx7, Ccdc102a, Ccdc3, Ccdc38, Cckar, Ccne2, Cct7, Cd180, Cd200r1, Cd38, Cdc42bpb, Cdc42ep1, Cdc42ep5, Cdc42se1, Cdh1, Cdh13, Cdh6, Cdk5r1, Cdkn2a, Cebpb, Cep135,
Cfp, Chd9, Chrna4, Cidea, Cited2, Cldn4, Clock, Cltc, Cmas, Cnn3, Cnnm1, Cnnm3, Cobl, Col4a1, Commd3, Coro1c, Cort, Cox4i1, Cpeb2, Creb3l1, Crebl2, Crmp1, Crtap, Csde1, Cst3,
Ctdp1, Cul1, Cutc, Cxcr4, Cxxc4, Cxxc5, Cysltr1, Dag1, Ddah1, Ddit4l, Ddx20, Ddx3x, Ddx51, Dedd, Defb1, Dek, Dennd2c, Dgkb, Dhrs3, Dhx32, Dido1, Dkk1, Dll1, Dmrta2, Dmtf1,
Dmtn, Dnaja2, Dnmt3b, Dock8, Donson, Dpm1, Dppa3, Dppa4, Dppa5a, Dpys, Dtnb, Dusp4, Dusp6, Dyrk3, E2f1, Ect2, Edn1, Eif2ak3, Eif4a2, Eif4enif1, Eif5, Eif5a2, Elavl2, Elk4, Elovl6,
Emb, Endod1, Endog, Eno1, Enpp2, Enpp3, Hlf, Epb41l1, Epc1, Epha4, Ephb4, Ephx2, Eras, Etv4, Etv5, Evx2, Ext1, Eya1, Ezh2, F2rl1, Fads2, Fasn, Fblim1, Fbxl14, Fbxl3,
Fbxo15, Fbxw4, Fchsd2, Fem1b, Fgd4, Fgf1, Fgf13, Fgf4, Fgf9, Fgfbp1, Fgfr1op2, Fgfr2, Fignl1, Flcn, Fn1, Foxc1, Foxd1, Foxd2, Foxd3, Foxe1, Foxe3, Foxn2, Frat2, Frmd4b, Frs2,
Fscn1, Fubp1, Fundc1, Fzd10, G6pc2, Gabrb3, Gad2, Galnt1, Galnt11, Gbx2, Gclm, Gcnt2, Rgs16, Gdf3, Gemin7, Gja1, Gjb3, Gjc1, Glra2, Glud1, Gna13, Gnb5, Gnl3l, Gnpnat1, Golph3,
Gorasp2, Got1l1, Gpc4, Gpr150, Gpr19, Gprc5a, Grhl3, Gria3, Grik5, Grin2d, Grm4, Grsf1, Gse1, Gsta4, Gtf2i, Hace1, Hck, Hdac9, Hes1, Hes3, Hexb, Hey1, Hhip, Hivep2, Hivep3,
Hk2, Hmg20a, Hmgb3, Hmgcr, Hmox1, Cpd, Homer2, Hoxa13, Hoxb13, Hoxc12, Hoxd9, Hs2st1, Hs6st1, Hs6st2, Htatsf1, Htr7, Htra1, Id2, Ier5l, Ifitm3, Ifngr2, Igf2bp3, Igfbp2, Igfbp3, Ihh, Il17ra,
Il6st, Ina, Rif1, Irgm1, Irx2, Islr2, Itgb1, Itpk1, Itsn2, Jakmip1, Jam2, Jarid2, Junb, Kcna3, Kcna7, Kcnb1, Kcnc1, Kcnh2, Elk1, Kcnmb2, Kcnq2, Kctd12, Kdelr2, Khdrbs1, Kif13a,
Kif18a, Kif2a, Kifc3, Kit, Klf15, Klf16, Klf2, Klf5, Klf9, Klhl15, Klk13, Mafa, L3mbtl2, Lactb2, Lama1, Lamc1, Lap3, Lats2, Ldb1, Ldhb, Lefty1, Lefty2, Lemd2, Lin28b, Liph,
Lmo4, Lmx1b, Lnpep, Lpgat1, Lpp, Lrpap1, Lrrc2, Lrrc42, Lrrn2, Lrrtm3, Ly6e, Ly6g6d, Ly75, Lypla1, Lysmd3, Map2k4, Map4k4, Map4k5, Map6d1, Mapk6, Mapk8, Mark1, Max, Pcm1, Mbd6,
Mbtps2, Mc5r, Mcam, Mcl1, Mecr, Mgat4c, Mllt6, Mme, Mnat1, Moap1, Mobp, Mog, Morc1, Morf4l1, Mov10, Mrpl45, Mrps17, Msh4, Msh6, Msx1, Mtf2, Mtfr1, Mtss1, Mxi1, Mybl1,
Mybl2, Mycn, Myf5, Myrip, Nab2, Nbr1, Ndufa13, Nell2, Neo1, Neurod1, Nfatc3, Nfe2l2, Nfib, Nfkbia, Nid2, Nkx1-2, Nkx6-2, Nodal, Nolc1, Notch2, Npepps, Nptx2, Nptxr, Nqo1, Nqo2,
Nr0b1, Nrip1, Nrxn2, Nsmaf, Nudt19, Nudt3, Nudt4, Nufip2, Nxph3, Ogt, Olfm1, Ovol2, Pard3, Pard6b, Parp12, Parp14, Parvb, Pawr, Pax6, Pcbd2, Pcbp4, Pcyt1b, Pdcd7, Pde1a, Pde3b,
Pde4a, Pde8a, Pdgfa, Pdgfc, Pdik1l, Pdk1, Pdlim1, Pdlim5, Pdpn, Pdss1, Pdzrn3, Pef1, Phc1, Phldb1, Phtf2, Pipox, Pkn1, Pkn2, Pla2g10, Pla2g7, Plcg1, Plcg2, Plekhg5, Pllp, Pml,
Pmpcb, Pnrc2, Polr3e, Pom121, Porcn, Pou2f1, Pou2f3, Pou4f1, Pou5f1, Ppa2, Ppm1l, Ppp1r15b, Ppp1r9a, Ppp2r2d, Ppp3cb, Prdm1, Prkci, Prkcq, Pkd2, Prkg1, Rax, Prmt8, Prps1, Prr13, Prss12,
Psip1, Ptbp1, Ptch1, Ptch2, Ptges3, Ptp4a1, Ptpn12, Ptpra, Pura, Rab38, Rab4a, Rabgef1, Rad17, Rai14, Ralgps2, Ran, Ranbp9, Rap1b, Rap1gds1, Rapgef1, Rasip1, Rbbp7, Rbm14, Rbpms, Rcn1,
Rcor1, Rdx, Reep1, Relb, Rerg, Ret, Rev3l, Rfng, Rfx4, Rfxap, Rgma, Rgs10, Rheb, Rhob, Rhobtb3, Rhof, Rhou, Rnf125, Rnf126, Rnf38, Snurf, Ror1, Rpl23, Rpl28, Rpl3,
Rpl7, Rps19, Rps8, Rspo1, Rspo4, Rtn1, Rtn3, Rybp, S100a10, Sacs, Sall1, Sall2, Sall3, Sall4, Samm50, Sash1, Satb1, Satb2, Sccpdh, Scgb3a1, Scgn, Schip1, Sdc4, Sec14l1, Sec24b,
Sema6a, Serbp1, Spic, Sesn2, Sesn3, Setd5, Sez6, Sfrp1, Sftpd, Sfxn1, Spp1, Sh2d4b, Sh3bp4, Sh3kbp1, She, Sirpa, Slc12a6, Slc12a7, Slc12a8, Slc16a6, Slc19a3, Slc20a1, Slc23a2, Slc25a36, Slc27a2,
Slc2a13, Slc31a2, Slc38a2, Slc39a14, Slc44a1, Slc44a3, Slc5a1, Slc5a11, Slc6a15, Slc6a6, Slc6a7, Slc7a3, Slc7a7, Slco4c1, Slco5a1, Smad7, Smarca2, Smarcd1, Sms, Smyd1, Snx11, Snx13, Socs2, Sorbs1, Sox11,
Sox12, Sox2, Sox4, Sp3, Sp9, Spire2, Spred1, Spred2, Spry1, Spry2, Spsb2, Src, Srpk1, Srxn1, Ssbp3, Ssr1, St8sia1, Stag1, Stat4, Stk35, Stk38, Stk38l, Stmn1, Stmn2, Strap,
Sulf1, Sulf2, Syncrip, Synj2, Sypl2, Tagln3, Tanc1, Tatdn2, Tbc1d12, Tbc1d13, Tbc1d9, Tbl1xr1, Tbrg1, Tbx4, Tbxas1, Tcea1, Tcea3, Tcerg1l, Tcf15, Tcf3, Tdrd3, Tesc, Thap2, Thbs2, Timd4,
Timp4, Tle1, Tln1, Tmem117, Tmem37, Tmem64, Tmem65, Tmprss11d, Tnfaip8, Tnpo1, Tob1, Top2b, Topors, Tpd52, Trh, Trim25, Trim28, Trim36, Trim39, Trim44, Trim8, Tspan15, Tspan9, Tubb2b, Txndc5,
Ubb, Ubc, Ube2d1, Ube2e3, Ube2f, Ube2h, Ube2j1, Ube2o, Ube3a, Ube3c, Ubl3, Uck2, Uhrf1, Uhrf2, Unc5b, Upp1, Usp13, Usp29, Usp44, Usp9x, Utf1, Vat1, Vdac1, Vegfb, Vegfc,
Vim, Vit, Vwa2, Wasl, Wdr5, Wee1, Whrn, Wipi2, Wnt4, Wrnip1, Wsb2, Wwc2, Xrn2, Yaf2, Yeats2, Ylpm1, Yrdc, Ythdf2, Ywhag, Ywhaq, Zbtb33, Zbtb38, Zc3h7a, Zc3hav1, Zcchc14,
Zcrb1, Zfand1, Zfp36l1, Zfp36l2, Zfp42, Zfp57, Zfp64, Zswim3, Zswim5, Zwint
